FOS (Fos proto-oncogene, AP-1 transcription factor subunit) (part 1 of 9)
Homo sapiens, GTRD 20.06

Method: at least one ChIP-seq meta-cluster of the factor in the promoter, -1000 to +100 bp from the transcription start site

Bound genes (22944):
7SK, A1BG-AS1, A2M, A2M-AS1, A2ML1, AAAS, AADAC, AADACL3, AADACP1, AADAT, AAGAB, AAK1, AAMDC, AAMP, AAR2, AARS1, AARS2, AARSD1, AASDH, AASDHPPT, AASS, AATBC, AATF, ABAT, ABCA1,
ABCA10, ABCA11P, ABCA13, ABCA15P, ABCA17P, ABCA3, ABCA4, ABCA5, ABCA6, ABCA7, ABCA9, ABCB10, ABCB4, ABCB6, ABCB7, ABCB8, ABCB9, ABCC1, ABCC10, ABCC11, ABCC12, ABCC13, ABCC2, ABCC3, ABCC4,
ABCC5, ABCC5-AS1, ABCC8, ABCC9, ABCD3, ABCD4, ABCE1, ABCF1, ABCF2, ABCF3, ABCG1, ABCG2, ABCG4, ABHD1, ABHD10, ABHD11, ABHD12, ABHD13, ABHD14A, ABHD14A-ACY1, ABHD14B, ABHD16A, ABHD16B, ABHD17B, ABHD17C,
ABHD18, ABHD2, ABHD4, ABHD5, ABHD6, ABHD8, ABI1, ABI2, ABI3, ABI3BP, ABITRAM, ABL1, ABL2, ABLIM1, ABLIM2, ABLIM3, ABR, ABRA, ABRACL, ABRAXAS1, ABRAXAS1P1, ABRAXAS2, ABT1, ABTB1, ABTB2,
ABTB3, AC000035.1, AC000068.2, AC001226.1, AC002069.2, AC002310.2, AC002310.4, AC002384.1, AC002401.4, AC002456.1, AC002470.1, AC002480.1, AC002480.4, AC002511.2, AC002550.1, AC003035.2, AC003043.1, AC003092.1, AC003101.2, AC003102.1, AC003685.1, AC003965.2, AC003988.1, AC003991.1, AC004069.1,
AC004080.2, AC004156.1, AC004160.1, AC004231.3, AC004233.3, AC004241.4, AC004263.1, AC004471.1, AC004477.2, AC004477.3, AC004528.2, AC004584.3, AC004637.1, AC004691.1, AC004771.4, AC004803.1, AC004817.3, AC004828.1, AC004832.4, AC004832.5, AC004839.2, AC004870.2, AC004870.4, AC004895.1, AC004908.2,
AC004917.1, AC004946.2, AC004975.2, AC005005.3, AC005042.2, AC005154.3, AC005154.4, AC005162.2, AC005180.1, AC005180.2, AC005229.4, AC005244.2, AC005253.1, AC005256.1, AC005280.1, AC005288.1, AC005304.1, AC005304.3, AC005329.3, AC005332.1, AC005332.4, AC005342.1, AC005355.1, AC005381.1, AC005392.1,
AC005392.3, AC005486.1, AC005519.1, AC005520.5, AC005523.1, AC005523.2, AC005537.1, AC005540.1, AC005597.1, AC005606.1, AC005606.2, AC005618.1, AC005632.3, AC005696.1, AC005703.1, AC005703.2, AC005736.2, AC005740.4, AC005757.1, AC005759.1, AC005776.2, AC005779.2, AC005785.1, AC005786.2, AC005828.4,
AC005828.5, AC005837.4, AC005899.8, AC005912.2, AC005921.2, AC005944.1, AC005954.1, AC005972.1, AC005972.3, AC005999.1, AC006027.1, AC006076.1, AC006111.3, AC006116.9, AC006159.1, AC006159.2, AC006213.2, AC006238.1, AC006299.1, AC006305.1, AC006357.1, AC006372.2, AC006449.1, AC006449.2, AC006449.6,
AC006482.1, AC006483.2, AC006504.7, AC006557.3, AC006566.1, AC006581.1, AC006947.1, AC006960.3, AC006974.1, AC007029.1, AC007064.2, AC007228.2, AC007249.1, AC007250.1, AC007278.2, AC007336.1, AC007349.1, AC007349.4, AC007383.3, AC007384.1, AC007389.5, AC007403.1, AC007405.3, AC007448.3, AC007493.2,
AC007513.1, AC007557.1, AC007570.1, AC007599.2, AC007603.1, AC007637.1, AC007663.3, AC007671.1, AC007673.1, AC007686.2, AC007686.3, AC007731.3, AC007795.1, AC007834.1, AC007861.2, AC007879.2, AC007879.3, AC007881.2, AC007881.3, AC007922.1, AC007923.1, AC007950.2, AC007952.4, AC007991.3, AC007993.2,
AC007998.4, AC008060.2, AC008063.2, AC008080.3, AC008121.3, AC008147.1, AC008164.1, AC008250.2, AC008264.2, AC008280.3, AC008395.1, AC008403.3, AC008429.3, AC008438.2, AC008443.3, AC008443.4, AC008494.3, AC008507.2, AC008522.1, AC008543.4, AC008543.5, AC008569.2, AC008572.1, AC008574.1, AC008608.2,
AC008622.2, AC008632.1, AC008652.1, AC008655.2, AC008667.4, AC008676.1, AC008686.1, AC008703.1, AC008708.1, AC008734.2, AC008735.2, AC008737.3, AC008738.1, AC008738.2, AC008742.1, AC008750.4, AC008750.5, AC008764.2, AC008764.6, AC008805.2, AC008808.2, AC008875.1, AC008897.2, AC008957.3, AC008966.2,
AC009041.1, AC009063.3, AC009086.2, AC009090.1, AC009093.2, AC009093.4, AC009093.6, AC009097.4, AC009118.1, AC009120.4, AC009120.5, AC009126.1, AC009127.1, AC009133.2, AC009133.4, AC009134.1, AC009137.1, AC009139.1, AC009139.2, AC009148.1, AC009159.2, AC009163.6, AC009163.7, AC009166.1, AC009229.1,
AC009269.3, AC009309.1, AC009320.1, AC009396.2, AC009403.2, AC009464.1, AC009486.1, AC009495.2, AC009495.3, AC009498.1, AC009509.2, AC009522.1, AC009531.1, AC009542.1, AC009560.1, AC009686.1, AC009779.5, AC009806.1, AC009812.1, AC009831.1, AC009902.3, AC009950.1, AC009961.1, AC009974.1, AC010082.1,
AC010132.4, AC010198.1, AC010201.1, AC010223.1, AC010271.2, AC010280.3, AC010307.3, AC010319.3, AC010319.4, AC010320.4, AC010325.2, AC010327.5, AC010328.1, AC010333.1, AC010333.3, AC010336.1, AC010336.3, AC010422.4, AC010463.3, AC010487.3, AC010504.1, AC010531.7, AC010536.3, AC010542.2, AC010547.2,
AC010632.1, AC010654.1, AC010761.2, AC010761.5, AC010761.6, AC010768.2, AC010776.3, AC010834.1, AC010883.1, AC010913.1, AC010969.1, AC010976.1, AC010983.1, AC010997.3, AC011333.1, AC011337.1, AC011352.1, AC011374.1, AC011445.2, AC011466.1, AC011466.3, AC011468.5, AC011473.3, AC011481.1, AC011483.1,
AC011484.1, AC011491.3, AC011495.3, AC011498.1, AC011498.2, AC011500.3, AC011510.1, AC011511.3, AC011518.1, AC011586.1, AC011595.2, AC011601.1, AC011731.1, AC011747.2, AC011773.1, AC011773.2, AC011815.1, AC011840.2, AC011899.3, AC012055.1, AC012065.1, AC012150.1, AC012150.2, AC012213.2, AC012213.4,
AC012291.2, AC012306.2, AC012313.7, AC012358.3, AC012366.1, AC012368.1, AC012409.1, AC012409.4, AC012417.1, AC012442.2, AC012485.1, AC012507.3, AC012508.1, AC012508.2, AC012560.1, AC012564.1, AC012615.1, AC012615.5, AC012645.4, AC013356.2, AC013356.3, AC013356.4, AC013394.1, AC013403.2, AC013451.2,
AC013452.2, AC013472.2, AC013546.1, AC013553.3, AC013565.3, AC013652.2, AC013724.1, AC013726.1, AC013762.1, AC015712.1, AC015712.7, AC015726.1, AC015795.1, AC015802.4, AC015802.5, AC015813.1, AC015819.1, AC015819.2, AC015845.2, AC015849.2, AC015849.3, AC015871.4, AC015911.2, AC015912.1, AC015912.3,
AC015936.2, AC015967.1, AC016027.1, AC016027.3, AC016257.1, AC016382.1, AC016405.2, AC016526.4, AC016687.2, AC016700.3, AC016722.1, AC016722.3, AC016737.2, AC016738.1, AC016773.1, AC016831.1, AC016876.3, AC016877.3, AC016907.2, AC016933.1, AC016949.1, AC017002.1, AC017006.1, AC017048.3, AC017076.1,
AC017083.1, AC017104.1, AC017104.3, AC018442.2, AC018445.1, AC018495.1, AC018521.2, AC018521.3, AC018552.3, AC018557.1, AC018607.1, AC018653.1, AC018653.3, AC018690.1, AC018742.1, AC018755.1, AC018761.1, AC018761.2, AC018761.3, AC018761.4, AC018767.1, AC018767.2, AC018866.1, AC018904.2, AC018926.2,
AC019131.1, AC019197.1, AC019211.1, AC019254.1, AC019254.2, AC019349.1, AC020551.1, AC020558.1, AC020611.2, AC020651.1, AC020656.1, AC020656.2, AC020658.5, AC020659.2, AC020661.2, AC020743.3, AC020891.1, AC020900.1, AC020905.1, AC020908.1, AC020909.3, AC020910.5, AC020911.1, AC020913.2, AC020915.1,
AC020922.4, AC020928.2, AC020978.4, AC020978.5, AC021016.3, AC021134.1, AC021180.1, AC021188.1, AC021192.1, AC021231.1, AC021242.3, AC021422.1, AC021491.3, AC021594.1, AC021594.2, AC021818.1, AC021979.2, AC022007.1, AC022031.1, AC022034.4, AC022098.2, AC022098.4, AC022145.1, AC022146.2, AC022154.1,
AC022167.1, AC022182.1, AC022188.1, AC022201.2, AC022364.1, AC022400.4, AC022509.3, AC022509.4, AC022535.1, AC022558.1, AC022706.1, AC022784.3, AC022784.6, AC022903.1, AC022916.1, AC022916.4, AC023034.1, AC023034.2, AC023051.1, AC023137.1, AC023158.1, AC023310.4, AC023347.1, AC023469.2, AC023509.3,
AC023669.2, AC023790.2, AC023906.3, AC024132.1, AC024267.6, AC024451.4, AC024575.1, AC024592.1, AC024610.2, AC024651.2, AC024909.1, AC025031.4, AC025034.1, AC025048.1, AC025165.5, AC025171.4, AC025187.1, AC025262.1, AC025280.1, AC025283.2, AC025284.1, AC025287.2, AC025300.1, AC025370.1, AC025423.1,
AC025437.3, AC025437.4, AC025442.1, AC025521.1, AC025576.2, AC025580.3, AC025754.1, AC025766.1, AC025810.1, AC025822.2, AC025857.2, AC025871.2, AC026108.1, AC026124.2, AC026191.1, AC026202.2, AC026316.2, AC026336.3, AC026347.1, AC026367.3, AC026401.1, AC026401.2, AC026458.2, AC026471.1, AC026471.4,
AC026474.1, AC026691.1, AC026726.1, AC026765.2, AC026780.1, AC026785.3, AC026803.1, AC026803.2, AC026979.3, AC027031.2, AC027045.2, AC027117.1, AC027237.4, AC027271.1, AC027288.1, AC027307.1, AC027335.1, AC027449.1, AC027575.2, AC027601.3, AC027601.4, AC027644.3, AC027682.4, AC027682.6, AC027688.1,
AC027688.2, AC027801.1, AC027801.3, AC027808.2, AC034102.3, AC034102.6, AC034102.7, AC034206.1, AC034213.1, AC034223.1, AC036214.2, AC037450.1, AC037459.3, AC037486.1, AC040170.1, AC040174.1, AC040904.1, AC040914.1, AC044784.1, AC044839.2, AC044849.1, AC048341.2, AC048344.4, AC051619.8, AC051649.1,
AC053503.5, AC055811.3, AC062015.1, AC062032.1, AC063923.2, AC063962.1, AC063977.6, AC064801.1, AC064805.1, AC064807.3, AC064834.1, AC064836.2, AC064836.3, AC064853.1, AC064874.1, AC067750.1, AC067817.1, AC067817.2, AC067852.3, AC067930.1, AC068025.1, AC068189.1, AC068205.1, AC068205.2, AC068234.3,
AC068295.1, AC068389.2, AC068418.1, AC068473.5, AC068580.1, AC068594.1, AC068675.1, AC068700.1, AC068724.1, AC068790.2, AC068790.3, AC068790.6, AC068831.6, AC068880.3, AC068898.2, AC068985.1, AC069079.1, AC069120.1, AC069148.1, AC069185.1, AC069209.1, AC069213.1, AC069234.1, AC069234.5, AC072062.1,
AC073046.1, AC073050.1, AC073052.2, AC073133.1, AC073263.2, AC073283.2, AC073314.1, AC073321.1, AC073325.1, AC073333.1, AC073389.1, AC073508.3, AC073530.1, AC073539.1, AC073610.2, AC073657.1, AC073842.1, AC073842.2, AC073896.4, AC073957.1, AC074011.1, AC074029.3, AC074032.1, AC074050.2, AC074138.1,
AC074194.1, AC074212.1, AC074286.1, AC074327.1, AC078777.1, AC078778.1, AC078846.1, AC078850.2, AC078880.4, AC078909.1, AC078929.1, AC078962.1, AC078962.3, AC079174.1, AC079209.2, AC079298.1, AC079305.1, AC079305.3, AC079313.2, AC079352.1, AC079385.2, AC079385.3, AC079447.1, AC079610.1, AC079610.2,
AC079684.1, AC079760.1, AC079790.1, AC079834.2, AC079907.1, AC079949.1, AC079949.2, AC080013.5, AC080038.2, AC080075.1, AC080078.1, AC080129.1, AC080188.1, AC082651.4, AC083801.2, AC083843.2, AC083880.1, AC083900.1, AC084018.1, AC084018.2, AC084030.1, AC084082.1, AC084083.1, AC084116.1, AC084125.1,
AC084211.1, AC084262.1, AC084346.1, AC084398.2, AC084757.4, AC084781.1, AC084782.1, AC084809.1, AC084864.1, AC084866.2, AC084871.1, AC087164.1, AC087190.1, AC087190.2, AC087235.2, AC087239.1, AC087241.4, AC087257.1, AC087276.2, AC087289.2, AC087289.5, AC087388.1, AC087392.5, AC087393.2, AC087501.1,
AC087501.4, AC087518.1, AC087521.1, AC087521.3, AC087521.4, AC087623.1, AC087623.2, AC087623.3, AC087627.1, AC087672.1, AC087742.1, AC087749.2, AC087752.3, AC087752.4, AC090023.2, AC090109.1, AC090116.1, AC090150.2, AC090164.2, AC090360.1, AC090409.1, AC090409.2, AC090506.1, AC090527.3, AC090559.2,
AC090572.3, AC090587.2, AC090607.5, AC090617.1, AC090617.2, AC090617.3, AC090630.1, AC090692.1, AC090791.1, AC090826.2, AC090844.2, AC090922.1, AC090948.2, AC091045.1, AC091053.1, AC091153.4, AC091173.1, AC091212.1, AC091271.1, AC091493.1, AC091544.7, AC091564.2, AC091564.6, AC091588.2, AC091820.2,
AC091962.1, AC091965.1, AC091979.2, AC091987.1, AC092067.1, AC092068.1, AC092068.2, AC092078.1, AC092112.1, AC092117.1, AC092119.2, AC092120.1, AC092138.1, AC092139.1, AC092140.1, AC092142.2, AC092143.2, AC092155.1, AC092159.3, AC092162.2, AC092171.4, AC092265.1, AC092279.1, AC092295.1, AC092422.1,
AC092431.1, AC092435.1, AC092468.1, AC092546.1, AC092567.1, AC092634.4, AC092653.1, AC092673.1, AC092675.1, AC092687.2, AC092720.1, AC092747.1, AC092807.1, AC092807.2, AC092807.3, AC092849.2, AC092916.1, AC092920.1, AC092944.1, AC092953.2, AC092994.1, AC093010.2, AC093117.1, AC093152.1, AC093248.1,
AC093249.2, AC093424.1, AC093484.2, AC093503.1, AC093512.1, AC093523.1, AC093591.2, AC093620.1, AC093677.2, AC093821.1, AC093843.1, AC093865.1, AC093904.1, AC093904.4, AC093911.1, AC093916.1, AC095057.2, AC095057.3, AC096558.2, AC096631.1, AC096649.1, AC096677.2, AC096745.2, AC096772.1, AC096920.1,
AC096992.2, AC097358.2, AC097372.1, AC097461.1, AC097487.1, AC097532.2, AC097639.1, AC097724.1, AC098614.1, AC098850.2, AC098934.4, AC099314.1, AC099482.1, AC099508.1, AC099518.2, AC099518.6, AC099520.2, AC099524.1, AC099541.1, AC099550.1, AC099681.2, AC099681.3, AC099684.3, AC099687.1, AC099811.1,
AC099811.4, AC100778.3, AC100781.1, AC100791.1, AC100791.2, AC100791.3, AC100793.2, AC100797.1, AC100803.3, AC100830.2, AC100830.3, AC100835.1, AC100839.2, AC100861.2, AC100871.2, AC102945.1, AC103591.3, AC103702.1, AC103724.3, AC103740.2, AC103769.1, AC103808.1, AC103808.5, AC103853.1, AC103855.3,
AC103876.1, AC103925.1, AC103949.1, AC103952.1, AC103987.2, AC103993.1, AC103996.3, AC104036.1, AC104063.1, AC104116.1, AC104123.1, AC104135.1, AC104187.1, AC104211.3, AC104232.2, AC104233.1, AC104316.2, AC104365.3, AC104389.2, AC104389.5, AC104393.1, AC104458.1, AC104472.1, AC104506.1, AC104564.3,
AC104564.5, AC104653.2, AC104662.2, AC104695.4, AC104777.1, AC104961.1, AC104984.2, AC104984.3, AC105020.5, AC105020.6, AC105094.2, AC105105.1, AC105137.2, AC105177.1, AC105206.1, AC105271.1, AC105390.1, AC105450.1, AC106028.2, AC106037.3, AC106729.1, AC106732.1, AC106739.1, AC106744.1, AC106789.1,
AC106791.2, AC106798.1, AC106820.4, AC106873.1, AC106874.1, AC106895.1, AC107027.3, AC107074.1, AC107294.1, AC107294.3, AC107308.1, AC107398.2, AC107884.2, AC107909.1, AC107973.1, AC108002.1, AC108066.1, AC108067.1, AC108134.2, AC108134.3, AC108136.1, AC108142.1, AC108449.1, AC108449.2, AC108472.1,
AC108488.2, AC108693.2, AC108751.4, AC108863.2, AC108865.1, AC108868.2, AC109347.2, AC109460.4, AC109462.1, AC109492.1, AC109597.2, AC109927.2, AC110011.1, AC110058.1, AC110285.5, AC110285.6, AC110769.2, AC110800.1, AC111149.2, AC111170.1, AC112187.3, AC112219.1, AC112219.2, AC112220.2, AC112236.2,
AC112721.1, AC112721.2, AC112907.1, AC112907.3, AC113146.1, AC113189.3, AC113192.1, AC113192.3, AC113331.1, AC113418.1, AC113615.1, AC114271.1, AC114488.3, AC114489.1, AC114760.2, AC114776.1, AC114803.1, AC114812.2, AC114814.1, AC114956.1, AC114956.3, AC115102.1, AC115618.1, AC115622.1, AC115989.1,
AC116021.1, AC116025.2, AC116036.2, AC116351.2, AC116366.1, AC116914.1, AC117383.1, AC117386.2, AC117394.2, AC117465.1, AC117498.1, AC117500.3, AC118553.1, AC118658.1, AC118754.2, AC118755.1, AC119396.1, AC119677.1, AC120498.9, AC121338.1, AC121761.2, AC122683.1, AC122688.2, AC123023.1, AC123595.1,
AC123595.2, AC123912.1, AC123912.2, AC124045.1, AC124067.2, AC124067.4, AC124276.1, AC124283.1, AC124861.1, AC124944.1, AC125494.1, AC125494.2, AC125603.3, AC125613.1, AC126118.1, AC126175.2, AC126177.8, AC126178.1, AC126696.1, AC127002.2, AC127024.2, AC127024.3, AC127496.3, AC127496.4, AC127496.5,
AC127521.1, AC127522.1, AC127537.1, AC128687.2, AC128707.1, AC128709.1, AC129492.2, AC129507.3, AC129807.1, AC129915.3, AC130343.2, AC130371.1, AC130650.2, AC131212.1, AC131235.3, AC131254.2, AC131934.1, AC131956.2, AC131971.1, AC132872.1, AC132872.2, AC132872.3, AC132938.1, AC133106.1, AC133550.3,
AC133552.5, AC134043.2, AC134312.6, AC134349.1, AC134682.1, AC134772.1, AC135048.2, AC135048.3, AC135050.3, AC135050.4, AC135050.5, AC135050.6, AC135166.1, AC135178.4, AC135279.4, AC135371.1, AC135782.3, AC137579.1, AC137590.1, AC137590.2, AC137630.2, AC137735.1, AC137936.1, AC138028.3, AC138057.1,
AC138207.4, AC138393.3, AC138466.1, AC138512.1, AC138932.2, AC138932.5, AC138965.2, AC139149.1, AC139493.2, AC139530.1, AC139718.2, AC139887.1, AC139887.3, AC140118.1, AC142472.1, AC144450.1, AC144521.1, AC144831.1, AC144836.1, AC145124.1, AC145207.2, AC145207.6, AC145207.7, AC145285.3, AC145285.6,
AC145423.3, AC211476.2, AC231533.1, AC233992.1, AC233992.3, AC239727.1, AC239800.2, AC242426.2, AC242426.3, AC243547.2, AC243571.2, AC243585.1, AC243585.2, AC243773.2, AC243829.2, AC243830.3, AC243960.1, AC243965.2, AC243967.3, AC244034.2, AC244250.1, AC245014.1, AC245014.3, AC245041.2, AC245052.1,
AC245140.2, AC245748.3, AC245884.1, AC245884.8, AC246785.3, AC254629.1, AC254633.1, ACAA1, ACAA2, ACAA2P1, ACACA, ACACB, ACAD10, ACAD11, ACAD8, ACAD9, ACADL, ACADM, ACADSB, ACADVL, ACAN, ACAP1, ACAP2, ACAP3, ACAT1,
ACAT2, ACBD3, ACBD4, ACBD5, ACBD7, ACCS, ACCSL, ACD, ACE, ACER2, ACIN1, ACKR2, ACKR3, ACKR4, ACLY, ACMSD, ACO2, ACOD1, ACOT1, ACOT11, ACOT13, ACOT2, ACOT7, ACOT8, ACOT9,
ACOX1, ACOX2, ACOX3, ACOXL, ACP1, ACP2, ACP3, ACP6, ACP7, ACRBP, ACSBG1, ACSBG2, ACSF2, ACSF3, ACSL1, ACSL3, ACSL4, ACSL5, ACSL6, ACSM1, ACSM2A, ACSM3, ACSS2, ACSS3, ACTA2,
ACTB, ACTBL2, ACTE1P, ACTG1, ACTG1P25, ACTG2, ACTL6A, ACTL6B, ACTMAP, ACTN1, ACTN1-DT, ACTN3, ACTN4, ACTR10, ACTR1A, ACTR1B, ACTR2, ACTR3, ACTR3-AS1, ACTR3B, ACTR3C, ACTR5, ACTR6, ACTRT3, ACVR1,
ACVR1B, ACVR1C, ACVR2A, ACVR2B, ACVRL1, ACY1, ACYP1, ACYP2, AD000671.3, ADAD2, ADAM10, ADAM11, ADAM12, ADAM15, ADAM17, ADAM19, ADAM22, ADAM23, ADAM24P, ADAM28, ADAM29, ADAM8, ADAM9, ADAMTS1, ADAMTS10,
ADAMTS15, ADAMTS17, ADAMTS18, ADAMTS3, ADAMTS4, ADAMTS5, ADAMTS6, ADAMTS7, ADAMTS7P4, ADAMTS9, ADAMTS9-AS1, ADAMTS9-AS2, ADAMTSL2, ADAMTSL3, ADAMTSL4, ADAMTSL4-AS2, ADAMTSL5, ADAP1, ADAP2, ADAR, ADARB1, ADARB2, ADARB2-AS1, ADAT1, ADAT2,
ADAT3, ADCK1, ADCK5, ADCY10, ADCY3, ADCY4, ADCY5, ADCY6, ADCY6-DT, ADCY7, ADCY9, ADD1, ADD2, ADD3, ADD3-AS1, ADGRA1, ADGRA2, ADGRA3, ADGRB2, ADGRB3, ADGRD1, ADGRD2, ADGRE2, ADGRE3, ADGRE5,
ADGRF1, ADGRF3, ADGRF4, ADGRF5, ADGRF5P1, ADGRG1, ADGRG3, ADGRG6, ADGRG7, ADGRL1, ADGRL1-AS1, ADGRL2, ADGRL3, ADGRL4, ADGRV1, ADH1B, ADH5, ADH5P3, ADHFE1, ADI1, ADIPOR1, ADIPOR2, ADISSP, ADK, ADM,
ADNP, ADNP2, ADO, ADORA1, ADORA2A, ADPGK, ADPGK-AS1, ADPRHL1, ADPRM, ADPRS, ADRA1A, ADRA1D, ADRA2A, ADRA2B, ADRA2C, ADRB1, ADRB3, ADRM1, ADSL, ADSS1, ADSS2, ADTRP, AEBP1, AEBP2, AEN,
AF064860.1, AF107885.2, AF111167.1, AF111169.3, AF121898.1, AF123462.1, AF124730.1, AF127936.1, AF129075.2, AF129408.1, AF131215.7, AF213884.3, AF279873.3, AFAP1, AFAP1-AS1, AFDN, AFF1, AFF3, AFF4, AFF4-DT, AFG1L, AFG2A, AFG2B, AFG3L1P, AFG3L2,
AFM, AFMID, AFP, AFTPH, AGA, AGAP1, AGAP11, AGAP2-AS1, AGAP3, AGBL1-AS1, AGBL3, AGBL5, AGBL5-AS1, AGFG1, AGFG2, AGGF1, AGK, AGK-DT, AGL, AGO1, AGO2, AGO3, AGPAT1, AGPAT2, AGPAT3,
AGPAT4, AGPAT5, AGPS, AGPS-DT, AGR2, AGRN, AGRP, AGT, AGTPBP1, AGTR1, AGTRAP, AGXT, AHCTF1, AHCY, AHCYL1, AHCYL2, AHCYP5, AHDC1, AHI1, AHI1-DT, AHNAK, AHNAK2, AHRR, AHSA1, AHSA2P,
AIDA, AIF1, AIF1L, AIFM1, AIFM2, AIG1, AIM2, AIMP1, AIMP2, AIP, AIPL1, AIRE, AIRIM, AJ003147.1, AJ003147.2, AJ009632.1, AJ011931.1, AJ239322.2, AJAP1, AJUBA, AK1, AK2, AK3, AK4, AK5,
AK6, AK7, AK9, AKAP1, AKAP1-DT, AKAP10, AKAP11, AKAP12, AKAP13, AKAP17A, AKAP19, AKAP2, AKAP3, AKAP5, AKAP6, AKAP7, AKAP8, AKAP8L, AKAP9, AKIP1, AKIRIN2, AKNA, AKNAD1, AKR1A1, AKR1B1,
AKR1B10, AKR1B10P2, AKR1B15, AKR1C1, AKR1C2, AKR1C3, AKR1C4, AKR1D1, AKR1E2, AKR7A2, AKR7A3, AKR7L, AKT1, AKT1S1, AKT2, AKT3, AKTIP, AL008635.1, AL008718.2, AL008721.2, AL009181.1, AL020994.1, AL020996.1, AL020996.3, AL020997.2,
AL021026.1, AL021408.1, AL021578.1, AL021707.3, AL021707.5, AL021707.6, AL021707.7, AL021878.2, AL022157.1, AL022310.1, AL022313.2, AL022318.1, AL022322.1, AL022323.5, AL022724.2, AL023803.3, AL023806.1, AL023881.1, AL031056.1, AL031118.1, AL031123.2, AL031186.1, AL031274.1, AL031432.3, AL031665.2,
AL031666.3, AL031668.1, AL031670.1, AL031714.1, AL031717.1, AL031772.1, AL031773.1, AL031985.3, AL032821.1, AL033381.1, AL033381.2, AL033384.1, AL033504.1, AL033528.2, AL034349.1, AL034374.1, AL034428.1, AL034548.1, AL035045.1, AL035420.1, AL035420.3, AL035427.1, AL035658.1, AL035701.1, AL049552.1,
AL049597.2, AL049651.2, AL049747.1, AL049775.2, AL049775.3, AL049780.2, AL049794.2, AL049796.1, AL049812.2, AL049835.1, AL049836.2, AL049840.4, AL050343.2, AL050403.2, AL078587.1, AL078599.2, AL078605.1, AL078645.1, AL080251.1, AL080276.2, AL080317.1, AL096869.3, AL109614.1, AL109741.3, AL109811.4,
AL109976.1, AL110115.2, AL117332.1, AL117335.1, AL117339.4, AL117378.2, AL118508.2, AL118522.1, AL118558.3, AL121578.3, AL121583.1, AL121612.1, AL121672.1, AL121759.1, AL121759.2, AL121790.2, AL121796.1, AL121852.1, AL121890.3, AL121890.4, AL121890.5, AL121892.1, AL121906.1, AL121929.1, AL121929.2,
AL121944.1, AL121985.1, AL121987.1, AL122008.1, AL122034.1, AL122035.2, AL122125.1, AL132711.1, AL132712.1, AL132801.1, AL132857.1, AL133232.1, AL133268.3, AL133279.2, AL133330.1, AL133343.1, AL133396.2, AL133410.1, AL133419.1, AL133481.1, AL133551.1, AL135818.2, AL135905.1, AL135923.1, AL136115.1,
AL136141.1, AL136164.1, AL136164.4, AL136298.1, AL136301.1, AL136307.1, AL136309.4, AL136361.1, AL136368.1, AL136439.1, AL136501.1, AL136982.7, AL136985.2, AL137024.1, AL137026.1, AL137027.1, AL137060.3, AL137071.1, AL137224.1, AL137244.1, AL137784.2, AL137802.1, AL137802.2, AL137856.1, AL138690.1,
AL138694.1, AL138760.1, AL138762.1, AL138767.1, AL138767.2, AL138831.1, AL138831.2, AL138895.1, AL138899.1, AL138966.2, AL138995.1, AL139035.1, AL139099.1, AL139099.2, AL139099.4, AL139118.1, AL139142.1, AL139161.1, AL139246.4, AL139246.5, AL139280.1, AL139286.2, AL139288.1, AL139383.1, AL139384.2,
AL139412.1, AL139420.2, AL139424.1, AL139807.1, AL157392.3, AL157400.5, AL157413.1, AL157414.1, AL157688.1, AL157762.1, AL157813.1, AL157871.5, AL157884.2, AL157937.1, AL158071.4, AL158071.5, AL158151.2, AL158151.3, AL158151.4, AL158152.2, AL158211.2, AL158211.3, AL158801.3, AL158817.1, AL158834.1,
AL158835.2, AL158847.1, AL160004.1, AL160153.1, AL160286.2, AL160291.1, AL160313.1, AL160408.2, AL160408.4, AL161421.1, AL161638.1, AL161638.2, AL161640.1, AL161668.1, AL161669.3, AL161725.2, AL161734.1, AL161756.1, AL161757.2, AL161785.3, AL161937.1, AL161938.1, AL162151.1, AL162171.1, AL162231.2,
AL162258.2, AL162274.1, AL162386.2, AL162412.1, AL162511.1, AL162591.2, AL162595.2, AL162632.3, AL162724.1, AL162726.1, AL163953.1, AL352984.1, AL353581.1, AL353622.2, AL353651.1, AL353658.2, AL353708.1, AL353708.3, AL353740.1, AL353771.1, AL353801.1, AL353801.3, AL353803.2, AL353803.4, AL354824.1,
AL354836.1, AL354892.1, AL354892.2, AL354919.1, AL354919.2, AL354956.1, AL354984.1, AL355001.2, AL355073.1, AL355075.3, AL355075.4, AL355112.1, AL355297.2, AL355297.3, AL355303.1, AL355306.2, AL355310.1, AL355312.2, AL355490.2, AL355581.1, AL355802.3, AL355994.3, AL356019.1, AL356019.2, AL356055.1,
AL356124.2, AL356310.1, AL356414.1, AL356421.2, AL356441.1, AL356481.2, AL356488.2, AL356489.1, AL356489.2, AL356740.2, AL356753.1, AL356859.1, AL357033.3, AL357054.4, AL357078.1, AL357127.1, AL357140.2, AL357314.1, AL357500.1, AL357514.1, AL357673.2, AL358072.1, AL358292.1, AL358472.4, AL358781.1,
AL358790.1, AL358876.2, AL358933.1, AL358937.1, AL359081.1, AL359091.4, AL359182.1, AL359258.2, AL359397.1, AL359636.1, AL359682.1, AL359710.1, AL359711.2, AL359878.1, AL359915.1, AL359979.1, AL360012.1, AL360014.1, AL360091.2, AL360091.3, AL360169.1, AL360182.2, AL360268.1, AL360270.3, AL365181.1,
AL365181.4, AL365205.4, AL365258.1, AL365295.1, AL365330.1, AL365356.4, AL365434.1, AL365436.2, AL390066.1, AL390208.1, AL390254.1, AL390728.5, AL390760.1, AL390856.1, AL390860.1, AL390961.1, AL391069.3, AL391262.1, AL391422.2, AL391834.2, AL392046.1, AL392086.1, AL392089.1, AL392172.1, AL445123.1,
AL445190.1, AL445222.1, AL445223.1, AL445228.1, AL445288.1, AL445307.1, AL445309.1, AL445430.2, AL445471.2, AL445490.1, AL445623.1, AL449266.1, AL449423.1, AL450306.1, AL450327.1, AL450344.3, AL450345.1, AL450468.2, AL450992.1, AL451042.1, AL451069.2, AL451085.1, AL451137.2, AL451164.1, AL512288.1,
AL512488.1, AL512506.1, AL512604.3, AL513122.2, AL513314.1, AL513314.2, AL513320.1, AL513321.2, AL513412.1, AL513523.3, AL583722.1, AL583722.2, AL583803.1, AL583839.1, AL583852.1, AL589843.1, AL589935.1, AL589990.1, AL590068.1, AL590133.1, AL590302.1, AL590378.1, AL590438.1, AL590666.1, AL590787.1,
AL590822.1, AL591167.1, AL591178.1, AL591767.1, AL592071.1, AL592146.1, AL592164.1, AL592166.1, AL592295.4, AL592430.1, AL592430.2, AL592431.2, AL592466.1, AL596087.3, AL596094.1, AL596223.2, AL596247.1, AL596442.2, AL603756.1, AL603840.1, AL604028.1, AL606468.1, AL611929.1, AL627171.1, AL627443.1,
AL645608.1, AL645608.2, AL645608.7, AL645608.8, AL645924.1, AL645939.4, AL645941.1, AL645941.3, AL662844.3, AL662844.4, AL662884.1, AL663074.1, AL669970.2, AL670729.2, AL672277.1, AL683813.1, AL683887.1, AL691403.2, AL691482.3, AL691515.1, AL731537.2, AL731566.3, AL731577.2, AL732314.6, AL732437.1,
AL772202.1, AL807740.1, AL807757.1, AL807757.2, ALAD, ALAS1, ALB, ALCAM, ALDH16A1, ALDH18A1, ALDH1A1, ALDH1A2, ALDH1A3, ALDH1A3-AS1, ALDH1B1, ALDH1L1, ALDH1L1-AS1, ALDH1L2, ALDH2, ALDH3A1, ALDH3A2, ALDH3B1, ALDH3B2, ALDH4A1, ALDH6A1,
ALDH7A1, ALDH9A1, ALDOA, ALDOC, ALG1, ALG10, ALG10B, ALG11, ALG12, ALG13, ALG14, ALG1L10P, ALG1L1P, ALG1L2, ALG2, ALG3, ALG5, ALG6, ALG8, ALG9, ALK, ALKBH2, ALKBH3, ALKBH3-AS1, ALKBH4,
ALKBH5, ALKBH6, ALKBH7, ALKBH8, ALMS1, ALOX12, ALOX12B, ALOX5, ALOX5AP, ALOXE3, ALPK1, ALPK2, ALPL, ALS2, ALS2CL, ALYREF, AMACR, AMANZI, AMBRA1, AMD1, AMDHD1, AMDHD2, AMER1, AMIGO1, AMIGO2,
AMIGO3, AMMECR1, AMMECR1L, AMN1, AMN1-AS1, AMOT, AMOTL1, AMOTL2, AMPD1, AMPD2, AMPD3, AMPH, AMT, AMY2B, AMZ1, AMZ2, AMZ2P1, ANAPC1, ANAPC10, ANAPC11, ANAPC13, ANAPC15, ANAPC16, ANAPC2, ANAPC4
